Organism: Mus musculus
Source: miEAA, miRWalk GO mature

microRNAs (18):
mmu-let-7b-5p, mmu-miR-101a-3p, mmu-miR-103-3p, mmu-miR-107-3p, mmu-miR-124-3p, mmu-miR-149-5p, mmu-miR-150-5p, mmu-miR-17-5p, mmu-miR-199a-3p, mmu-miR-19b-3p, mmu-miR-223-3p, mmu-miR-297a-5p, mmu-miR-301b-3p, mmu-miR-31-5p, mmu-miR-340-5p, mmu-miR-362-5p, mmu-miR-425-5p, mmu-miR-709

microRNA set: GO0045907 positive regulation of vasoconstriction
